Organism: Homo sapiens
Source: Enrichr library Rummagene kinases
Set type: gene sets mined from supplementary tables of open-access papers
Resource: https://rummagene.com/

Genes (52):
ABCA13, ABTB2, ADAMTS9, ADAR, ADGRA2, ARRDC2, CALHM1, CCDC8, CCR5, CNTFR, DCHS1, DCLK3, DNAJA3, DST, EDA, FASN, GPR132, HAS3, HIRA, HNF4G, IPO7, IQGAP3, ITGA9, ITK, KDM4B,
KLHDC7A, KMT2A, KSR1, LRRC2, MEF2D, MGAT5B, MYLK, NRP1, NYNRIN, PHF12, PHF13, PHF21B, POU6F2, PRKCB, PRR23A, PRR23B, PRR23C, PTPRB, QSOX2, RGL1, SLC17A4, SLC4A1, SYNGR1, SYVN1, TMEM200B,
TMEM231, TUB

Gene list: PMC7825356-8844261.f3.docx-70-MAP3K3 MAP3K3
Study: PMC7825356
